developmental and epileptic encephalopathy 32
Caenorhabditis elegans, Alliance of Genome Resources disease annotations

A developmental and epileptic encephalopathy characterized by seizure onset between 5 and 17 months of age resulting in residual neurologic deficits; in some patients seizures may remit or respond to drug treatment, and that has material basis in heterozygous mutation in the KCNA2 gene on chromosome 1p13.

Identifier: DOID:0080416
Synonyms: DEE32; early infantile epileptic encephalopathy 32; EIEE32; KCNA2-related condition; KCNA2-related disorder
Parent terms: is a early infantile epileptic encephalopathy; is a autosomal dominant disease; is a developmental and epileptic encephalopathy
Evidence codes: IEA electronic annotation

Associated genes (1):
- shk-1 (Potassium voltage-gated channel protein shk-1): implicated via orthology, IEA based on KCNA2 (Hsa)
